cholate 7-alpha-dehydrogenase (NAD+) activity
Bos taurus, Gene Ontology annotations

Catalysis of the reaction: cholate + NAD+ = -3alpha,12-alpha-dihydroxy-7-oxo--5beta-cholanate + H+ + NADH.

Identifier: GO:0008709
Parent terms: is a steroid dehydrogenase activity, acting on the CH-OH group of donors, NAD or NADP as acceptor
Aspect: molecular function
Evidence codes: IEA electronic annotation; ISS sequence or structural similarity

Genes annotated directly (1):
- HSD17B10 (hydroxysteroid 17-beta dehydrogenase 10): enables, IEA; ISS
